Organism: Caenorhabditis elegans
Source: WormEnrichr library GO Biological Process AutoRIF
Set type: genes linked to the term through PubMed papers that mention both

Genes (15):
ceh-13, lin-12, mig-14, pdi-2, pdi-3, sax-3, ser-1, sma-9, ten-1, unc-129, unc-34, unc-5, unc-51, unc-52, unc-73

Gene set: post-embryonic body morphogenesis (GO:0040032)
